ZNF197 (zinc finger protein 197)
Homo sapiens, ChEA3, ReMap ChIP-seq library

Content: genes near the strongest ChIP-seq peaks of the factor, merged over experiments

Putative targets (1448):
MT-TY, MT-TC, MT-TN, MT-TA, MT-TW, MT-CO1, MT-ND2, MT-TM, MT-TQ, MT-TI, MT-TS1, MT-TD, MT-CO2, MT-ND1, MT-TL1, MT-TK, MT-ATP8, MT-ATP6, MT-CO3, MT-RNR2, MT-TV, MT-TG, MT-RNR1, MT-TF, MT-ND3,
MT-TR, MT-ND4L, MT-ND4, MT-TH, MT-TS2, MT-TL2, MT-ND5, MT-ND6, MT-TE, MT-CYB, MT-TT, MT-TP, C10orf105, PTBP1, CTBP1-DT, CDK5, TRIB3, CTBP1, SLC4A2, ZNF331, EPB41, CHD4, LINC01768, PLAAT4, UBAC1,
MIR6855, DOLPP1, NSD2, MIR4745, MIR4309, LINC02323, ZKSCAN3, MADCAM1, RNA5SP117, TPGS1, LINC02868, ASIC3, ZSCAN31, DLGAP1-AS2, MIR7-3, FEM1A, TOR1A, MIR7-3HG, MIR320B1, HDGF, MRPL24, PRCC, C9orf78, USP20, LINC01836,
NRSN2-AS1, FZD5, IGSF3, MIR3187, TOR1B, NRSN2, SUMO3, TMEM214, STAT5B, STAT5A, DLGAP1-AS1, RPP25, SCAMP5, LETM1, CCDC124, FASTK, VSIR, CXCL2, ABCB8, AGBL5, CIMAP1D, PNPLA6, UFD1, C22orf39, HIRA,
CDC45, LINC01778, RN7SKP91, MRPL40, KAT7, PLPPR3, TMUB1, FAM117A, RNU11, PTPRN2, TRAF7, CRADD, ACACA, OTUD7A, TSNAXIP1, CEP290, PAFAH2, USE1, SMURF1, LCORL, CALM3, GTF2H4, ZFP37, METTL26, INTS9,
NAPEPLD, PCID2, ARID4A, FLYWCH1, FYCO1, UBE3C, DYNC2I2, PLEKHF2, GNB1, FTO, HIKESHI, DYNC1LI2, RABAC1, MEF2C-AS1, SMARCA4, SYNGR1, HP1BP3, ZNF32, ERVK3-1, CDK5RAP2, TSLIG1, SIPA1L3, UBXN4, PEX26, TADA2A,
PHF13, RABGAP1L, RPGRIP1L, BLOC1S4, RPS26, NOXO1, SCAMP4, FASTKD1, AIFM2, P4HB, ADAM9, AP2S1, FASN, ZNF749, TBX6, GFER, VARS2, RALGDS, CLPB, METTL3, MIR4738, UNK, MIR4766, CHMP4B, PTP4A3,
HM13, TMTC3, SLK, ZNF585A, RBL1, SCAF1, KDM7A, HSD11B1L, DAZAP1, RNF130, UBE2E2, PUM1, ADAT3, RANBP10, LINC01270, LEMD2, TM2D2, PRAME, CALCOCO1, SH3GL1, STAP2, UGCG, CCDC90B, ST3GAL2, GTF2I,
SLX4IP, LARS1, ZNF341-AS1, MAU2, DCAKD, CRTC2, HMBOX1, KDM7A-DT, BOD1, CYB5R4, DEDD, CCDC163, PPP5D1P, ADGRB3, ST7-OT4, PHB1, BTBD9, VCPIP1, GRHL1, LZTR1, RNU5D-1, DHX40, C1orf159, IPO13, SYN1,
PAXIP1, PRKCSH, RAB7A, PREPL, MMACHC, EVL, EFNA4, DGCR8, CCDC174, TARBP1, PRKCA, MINDY2, ATXN7L3, ZC3H7A, RBBP4, ENY2, MICOS13, LRRC41, TMEM160, PTBP3, RYK, PPP1R12C, GFM1, SUMO2, SMIM13,
SCYL3, UQCRH, TSSC4, TAL1, ARMH4, SLC9A3-AS1, HTR5A, PSMA3-AS1, SGK3, USP31, ZBTB12, C8orf44, CAMKMT, SMARCB1, DNAJB2, AHCYL2, NUDCD1, PATZ1, SKIL, LYL1, SUGP1, GSK3A, ATP5F1E, SRSF6, RUFY1,
COXFA4, SEC24C, RALBP1, ATG9B, BRD3, LINC01134, ODAD3, SNHG19, MYCL, MAZ, PANK4, TMEM11, OAZ1, KLHL32, GPANK1, FBXL19, USP5, NEK6, ANKS6, HERC1, PHF21A, C1orf174, IFRD2, CLSTN1, SLC6A5,
MCRIP2, CDCA3, CXXC1, CLPX, IGF1R, SCRT1, HSPA9, CACNG3, WDR87, LCOR, XKR7, PKNOX1, FCHSD2, USF2, ST7, RNA5SP404, PAXIP1-DT, UBE2E2-DT, CUL4A, GFUS, ZMYND8, ST7-AS1, IKZF2, FBXL19-AS1, SNORD60,
PHF12, JSRP1, NAGLU, MPND, EPHA10, CSNK2B, TBC1D17, HPCA, NSD1, DUSP28, CPLX2, STAU2, NPAS4, COL4A2-AS1, LINC01521, SF3A3, DDX17, SNAP25, ZBTB14, AP2A2, MKKS, KLHL21, DCK, RNA5SP60, PTK2,
ISG20L2, NDUFAB1, PDZK1IP1, ADCYAP1, PCBP1, RN7SL204P, LPAR5, H3-3B, MIR17HG, RNU6-761P, SYT5, MAMSTR, INSM2, MAST1, TUBA4A, RNU6-510P, ACP6, FAM24A, LHFPL4, SLC4A1, HTR5A-AS1, LINC00996, MIR17, GJB5, COL18A1-AS2,
C12orf43, PNKP, MIR18A, UBE2F, RNU6-299P, LINC01564, METTL25B, AKT1S1, CANT1, TRIM67, MIR19A, RRAS, BANP, PIPOX, UBE2F-SCLY, RNU6-1039P, NOS3, PRKAB1, MIR20A, NALF1, PTDSS2, CHAF1A, LIN28A, CYP4A22-AS1, RCSD1,
LINC00853, AXDND1, MIR19B1, PTPRF, MIR92A1, RNU6-317P, KBTBD2, UCP3, RNU6-777P, UAP1L1, LMTK3, ZNF367, MACC1, IL22RA2, GFRA4, ALDH1L1, OPLAH, EMILIN1, RTBDN, LINC01022, MRPL48, C17orf58, ZNF32-AS2, STRIP1, IFNGR1,
SYNJ2-IT1, HMBS, RPL36, GJB4, LINC01413, ADAMTS4, ERMN, ABCB10, LINC00880, SAFB2, IL23A, MIR6737, MIR6846, CDK19, PAN2, MIR4732, MIR5707, MIR144, LINC01925, AGAP3, GRIN2D, HES5, MIR607, LINC00489, SPATA46,
MIR451A, RAB14, LGALS12, MIR129-2, LY6G5B, PYCR2, NKX1-1, SHANK2-AS2, AGBL5-AS1, C2, SAPCD2, C10orf95, SLC25A21-AS1, EHMT2, SAFB, DLGAP3, C11orf24, SLC6A9, DRC7, TNKS, DBN1, ZNF23, IL1R1, YPEL3, SNX12,
RNPEPL1, ZNF32-AS1, CALCOCO2, NDUFS2, C6orf47, NFE2, AZU1, MIER1, DNAI4, COPZ1, MIB2, SLC68A1, SHISA7, SLC25A17, KHK, TAF12-DT, RNA5SP78, ADAMTS14, TAF12, SLC25A21, SYNGR3, MIR7975, PRRT2, MIR3618, LINC02022,
UBE2H, CADM3, C1orf226, GAMT, LINC01993, RNU6-341P, MIR1306, SPTAN1, RNU6-23P, MBD1, MRFAP1L1, RIPPLY2, C10orf95-AS1, MAD2L1BP, LINC00870, MIR6741, COL18A1, MIR223, RELN, GTPBP2, ASIC1, HMGA1P4, CLCA1, NAA80, HYAL3,
IGLV4-69, WFIKKN1, ANKRD61, EPX, KDELR1, ZFAT, SNORA80D, CABCOCO1, LINC00243, DCP1A, H2AX, RNA5SP493, FAM131B, C6orf47-AS1, RN7SL524P, PYCR3, SKIDA1, MIR6782, DUS3L, ANO9, MKNK2, POLD4, C1orf116, ANKMY1, SCARNA11,
GDF15, KIF2C, FLNB-AS1, TTLL6, CREB3L4, RN7SL124P, TESK2, KLHDC4, ATP6AP2, RSPH9, RN7SL509P, RNA5SP239, RNU5F-1, SLC39A1, MLLT10, SEC14L6, RN7SL838P, OST4, NMT1, RNU2-63P, DGAT1, EGOT, MIR193A, PFKFB2, FNDC10,
STK17A, LINC02570, PAGR1, CFP, CIMIP5, FAM222B, KRT2, PPIG, CFLAR, PLAAT2, ENDOD1, ERAL1, FAM53B-AS1, ARHGDIA, KCNG1, ZYX, CHID1, PRELID3B, OCEL1, MPZL3, RN7SL470P, AMMECR1-IT1, MIR4775, GSN, GALNT12,
C1QTNF1, THAP3, HTR6, SP6, ARK2N, LAPTM5, DNAAF3, TNNI3, TNNT1, MIR6743, MIR4750, ZBTB38, SMPD5, PADI6, MED15, KLHL22, CPLANE2, MAN1B1-DT, LINC01585, RTP3, MAN1B1, NFIX, GAREM2, SCN10A, PRKX,
DENND4B, TBL3, ERF, HAMP, TNFRSF8, MIR6892, LAPTM4B, MRPS25, MIR4773-1, GNB3, NTMT1, MIR422A, RNU6-996P, TUBB1, LEFTY2, WDR90, TMUB2, SPEN, FCER1G, PEAK3, HS1BP3-IT1, SREBF2, GCLC, ASB16-AS1, TCEA2,
BAG6, FAM187B, LSR, RIC8A, UBE2E3, BET1L, ADAM15, SOX18, COL18A1-AS1, ARTN, LSMEM2, APOM, LINC01988, HSD17B1, SYT7, RN7SKP239, TYSND1, RNU6ATAC7P, EXOC6, LINC01344, MIR6813, BNIP5, GPR68, TKT, FNDC5,
C2CD2L, CPEB1, SZRD1, GBGT1, CA5A, UBE2I, KCNH2, FBXO42, TPI1, RNU7-40P, MVP, PRR22, TRMT1, MIR153-1, RNU7-171P, PDE4C, PFDN2, TMEM54, NIT1, MLN, RNU6-1251P, SNORD63, APEX2, SLC7A5, RAB26,
JPT1, AIMP2, EFNA3, PMS2, KIF22, FCSK, CARINH, AGBL5-IT1, RHOBTB3, ST6GALNAC2, MIR4724, TRAF1, NACC1, LINC02370, RN7SL426P, RNU7-45P, FHL3, ANKRD9, BCAT2, CPEB1-AS1, LINC01424, CYRIA, MIR548T, HNRNPA1, RN7SL181P,
CYTL1, CBX5, PSMD13, OR4D2, LINC01953, ALAS2, RN7SL622P, TEX21P, IL10RA, PPP4C, C1QTNF1-AS1, RGL3, RNY4P16, ADAM33, ITPKA, UBE2G2, SIRT3, ASPRV1, RIMBP3C, JAML, RN7SL668P, PDRG1, PDP1, LINC01412, LINC01312,
COX5A, PFKFB1, UBTF, SNORA74C-1, SNORD63B, PCBP1-AS1, CDC34, RGS19, AIFM3, CRYBG2, OPRL1, LEFTY1, NUDT7, MIR4640, RNF151, SLC52A2, RN7SL261P, PTOV1-AS2, RNU6-436P, MTHFD2L, C3orf86P, MIR670, EXOSC4, CLLU1, RACGAP1,
DCST1-AS1, FOXB1, SLC5A5, RN7SKP225, KRT1, CXCL3, ERVFRD-1, EEF1D, LY6G5C, CATSPERQ, RNY1P12, UBE2L3, GYPC, PDLIM7, TRIT1, GIMAP8, RPL11, EHMT2-AS1, KCNN1, COLEC12, ZNF623, MIR4321, DAND5, ZC3HAV1, UBXN11,
GPATCH2L, CHCHD10, MIR6847, MRPL33, JTB, RNU6-1020P, RASD2, SNORA78, PTTG1IP, GALK1, MMP11, TMSB4X, CD52, PHF19, EBLN1, RN7SL88P, UTP11, SNHG9, MXI1, RPS2, MIR6872, MCOLN1, SHANK2-AS1, B4GALT3, UFC1,
USP21, PPOX, MIR6848, MIR3180-5, MIR146B, MIR6794, TIGD5, RASIP1, THAP7-AS1, ABHD17A, PKD1, SUSD1, AMH, RNU6-273P, HYAL1, LINC02194, MIR6775, THAP7, SLC22A1, ZNF32-AS3, RNU4-21P, DDR1-DT, RN7SKP186, DDR1, GMEB1,
VPS11, MIR3189, DPAGT1, PPCDC, ALDH1L1-AS2, GSDME, LINC01342, RBM27, SLIT1-AS1, MEF2C, UBA6-DT, SNORA64, ENTPD2, LRRC23, UBA6, OASL, OR51B4, PTPA, LKAAEAR1, CFAP53, MIR5010, APOA2, ADAM10, FAM20B, NCS1,
CNPY2, GPAA1, LINC01358, PRPSAP1, SNORA10, MESP2, RN7SL91P, EXTL1, ZNF683, ZSCAN22, CRAT, VN1R1, GDPD3, ADGRG3, LINC00926, RNU6-950P, MMP23B, RN7SKP221, SNORD38C, MIR4749, RN7SL225P, SUN2, DNAL4, SYNJ2, LIF-AS1,
BZW2, STAT2, TRPM5, M1AP, NUP85, MIR4516, RNU6-1025P, ANKMY2, FBXL6, ARFGEF1, ZNF526, CD81-AS1, HTRA4, DEDD2, PRDX1, LRBA, LINGO3, SPC25, RNA5SP184, S100P, BCL2L12, SLC44A4, DPH2, TNFAIP6, MPZL2,
ACRBP, RNU7-169P, FAM163B, ARX, GAPVD1, RAB6A, RNF144A, CUEDC2, FAM194C, DHDDS, MAG, CALML6, TOMM40L, MIR5589, IRF3, MIR6755, RN7SL851P, NDUFS7, MIR5692B, SHFL, CIMAP1A, PTGIR, LTF, P3H3, ZNF17,
KCNA10, USP12-AS1, LINC01904, RNU5F-4P, C22orf15, CLLU1-AS1, NRTN, C9orf50, RN7SL507P, FUT1, IZUMO1, FGF21, SHC2, CD81, GJB3, NDUFB10, MTHFD1, BTBD2, GRASLND, SENP5, GPR20, ISOC2, CTSZ, MIR5187, OR8G1,
SEMA3B, KIF13A, APOF, SNORD13P3, PTOV1-AS1, FUT2, LINC01637, SEMA3B-AS1, MIR4725, NPRL3, ESR2, MIR365B, PELATON, RN7SL812P, RN7SKP281, CLCF1, UQCRHL, LINC01975, LINC02481, CIC, LRIT3, PGPEP1, CILP, ZNF598, PPP1R27,
LINC01863, SALL2, NPW, LRRC37A, SCRN2, ACKR1, TBX15, NEB, CAPN10-DT, COASY, INMT, CAPN10, SOS1, PTOV1, LINC00618, RNASEH2A, CTF1, ZBED11, FBXL5, SIGLEC11, TUBA4B, RNU1-47P, TPBGL, ZNF8, NDUFAF4,
ORAI3, CLDN24, INSIG1, GADD45GIP1, ETS2, RPL3L, CRB2, SOX12, LINC01703, SET, LINC01485, SGK1, RNU6-152P, DBH, CTBP1-AS, COX4I2, CBFA2T3, SNORA68, CAMSAP3, DENND5B, UNC5A, MIGA2, CMPK2, MCRIP1, BOLA3,
BOLA3-DT, ZG16, SLAMF6, RAB13, P2RX6, SCGB1C1, ATP6V0B, BCL7C, FOXO4, ALDOA, VSIG4, RNU4-13P, CRHR2, CLDN22, TMEM52, RTN4, RNU6-1256P, LXN, RSAD2, POFUT4, ST8SIA6, SEMA4F, RNU1-84P, PKHD1L1, RNU6-1169P,
PRXL2C, UCP2, DENND5B-AS1, LINC01271, AP1S2, LINC00028, YOD1, C20orf204, CD84, RNU6-675P, FLYWCH2, MIR762, ETFBKMT, SNORA40C, NPDC1, IGLV2-33, SP2, NPAS1, TIMM23, RN7SL219P, RIF1, SPON2, NCOA4, NALF1-IT1, MANEAL,
TNFRSF14, HABP4, KRCC1, CISTR, MIR6806, RAB3A, FHL2, ASB16, MIR7152, RPL3, SPHK1, TCL6, LINC00881, UBE2S, EXOC3-AS1, EXOC3, MIR4420, RPL18A, NR3C1, LIF, SPATA9, ANAPC11, DCST1, DCST2, PTPRN,
MIR556, PIAS1, PTPRH, OR4D1, AIM2, HYAL2, RNU6-306P, CADM3-AS1, MIPOL1, NR2F6, ELK1, HYOU1, RNU5B-3P, PRDX2, TNFRSF14-AS1, RAD9A, SNORD43, HBG1, ALYREF, C17orf78, MAP4K3, RPS15, SLC35B1, GPR162, MESP1,
RNA5SP458, IRF1, CAPN2, RN7SL546P, CFLAR-AS1, LRRC25, SLC32A1, PLEKHJ1, SEC14L4, PRR7-AS1, MLX, LGALS3BP, MAPK3, RN7SL45P, ST3GAL1, MIR1303, RHOT2, RNU6-244P, RN7SL39P, BCAR4, INPP5D, XCR1, RPS27, CDCP1, DOK3,
GNRHR, MIR6832, FLOT2, B4GALT2, STEAP1B, TIMM29, RNY1P9, YIPF2, TUBA8, PAK1IP1, SLC66A3, FAM24B, C6orf52, ZBTB11-AS1, DUS1L, RNU6-797P, MAEA, MIR4769, ETF1, SF3A2, RNU5F-7P, VPREB3, PRR7, MUCL3, SIGIRR,
RN7SL513P, LPO, SRSF8, BCYRN1, LINC01415, ANPEP, CCND3, USP12, SCNN1G, MIR6789, TAF8, PHF14, RNU6-218P, PPP3R2, CD82, ZBTB11, USP12-AS2, GNG8, ZBTB48, HINFP, TXNDC8, PRMT1, LINC02372, ARHGAP22-IT1, PLAAT5,
CYC1, RNU6-110P, ZNF358, GLB1L, STK16, CHST2, MKS1, SMARCD1, TOR3A, RNA5SP61, IKZF4, RN7SL333P, NOP2, RNA5SP218, SYNGR4, RN7SKP197, DNAJB12, KLHDC9, RAB2B, SLC25A37, PSD, COL9A1, TMEM143, SNORD83A, SETD1A,
RNU2-4P, SRC, MIR6816, RNA5SP444, TOX4, HECTD1, RNA5SP101, MIR1227, G6PC2, CTNNA1, EIF2AK1, RNA5SP403, BGLT3, MIR4646, SSU72, MIR4668, IGLV3-32, THAP11, MIR4271, CRABP2, LRRC46, KLHL31, MRPL10, LINC02260, TUSC2,
GATAD2B, RANBP1, CSNK1G2, SMO, RNA5SP462, RNF6, SNORD83B, NR1I3, MAPRE3, ZNF496, ZNF70, ZNF445, ALX3, LINC01484, RNU7-164P, RNU7-127P, SDC3, ARHGEF19, ADCK5, GJA4, LINC00910, GZMM, MPG, LINC02543, ENTPD4,
LTK, RNU6-1115P, NSUN4, ETV7, DHRS13, MIR1915HG, SPSB2, FBXL15, IZUMO4, ASAP2, PRTN3, LINC01460, SLC35D2, CA12, HNF1A-AS1, MOB3A, RHBDF1, ALOX5, TRMT2A, GAL3ST1, CS, RIC3, EPHA1-AS1, MIR1915, PTGES,
CLCA2, ABHD16A, RNA5SP320, DEFB124, SAR1A, RBCK1, TIMP1, LINC02029, CGREF1, ACBD3-AS1, RAB8B, RPL32, ASAH1, RAD23A, ERBB3, CHCHD1, ATP1A3, ATP2A3, TPSD1, DDX41, FSD1, CXorf65, ZNF473, GNS, LINC01476,
EPHA1, VRK3, RN7SL649P, KDELR3, ZNF628, UXT-AS1, APC2, NAPRT, TLCD3B, SNORA7A, ZNF280A, ASTN2-AS1, LINC01816, REM1, EGF, HBZ, NATD1, ST8SIA6-AS1, C3orf62, UXT, RNA5SP468, RHBDL1, BAIAP3, SH2D1B, NEU1,
CCDC24, C2-AS1, OR10D3, HNF1A, LTA4H, EARS2, RNA5SP481, LINC01346, LONP1, TMEM229A, CORO1C, NUTF2, CATSPERD, NPB, RN7SL390P, AKIRIN2, LINC02391, UBFD1, MIR5088, TICAM1, DPP7, OR8G5, HOOK2, ABALON, HBM,
RNU1-30P, MPV17L2, FUT6, IHO1, RNU6-453P, TMIGD2, RNU6-1278P, SNORD1A, RTL9, RNA5SP496, CMSS1, ANGPTL6, RNU6-826P, MIR548AT, MSRB1, CASKIN1, EEF1A1, KRT77, LY6G6F, SIGLEC1, IQCN, SNORD1B, CENPT, TOP3B, JUNB,
HSD17B14, CCNL1, NHERF2, TMEM235, MIR148B, SH3GLB2, SULT2B1, SMYD1, ZSWIM8, KANSL1, LINC02136, RCOR1, AMMECR1L, ST6GALNAC1, CYTH2, KLF16, JAK3, RUNDC3A, MIR4427, MIR378D2, LINC01169, RNF223, KPNA2
